Phenotype: Verruca plana
Species: Homo sapiens
Database: Human Phenotype Ontology gene annotations
Description: Slightly raised wart 2-5 mm in diameter often associated with viral infections, commonly persistent in immunodeficient individuals.
Identifier: HP:0550004
Synonyms: Flat wart
Parent terms: is a Verrucae

Genes with this phenotype in their diseases (1):
- TMC8 (transmembrane channel like 8): epidermodysplasia verruciformis, susceptibility to, 2 (OMIM:618231, 4/4)

Genes in whose patients this phenotype was looked for and not seen (1):
- CD28 (CD28 molecule): immunodeficiency 123 with HPV-related verrucosis (OMIM:620901, 0/3)
